Organism: Homo sapiens
Source: Enrichr library DisGeNET
Set type: genes associated with a disease
Resource: https://www.disgenet.org

Genes (9):
- TRBV20OR9-2 (T cell receptor beta variable 20/OR9-2 (non-functional))
- TNF (tumor necrosis factor)
- CDKN2A (cyclin dependent kinase inhibitor 2A)
- HSPE1 (heat shock protein family E (Hsp10) member 1)
- SLAMF1 (signaling lymphocytic activation molecule family member 1)
- HLA-DRB1 (major histocompatibility complex, class II, DR beta 1)
- VDR (vitamin D receptor)
- IL12RB2 (interleukin 12 receptor subunit beta 2)
- CD40LG (CD40 ligand)

Set: Tuberculoid leprosy
